Organism: Homo sapiens
Source: Harmonizome dataset CTD Gene-Disease Associations
Set type: disease
Association: gene-disease associations by manual literature curation
Measurement: association by literature curation

Genes (8):
SLC11A1, HP, CORO1A, TIRAP, DDIT3, CCL5, IL1B, IL6

Set: Tuberculosis
A primary bacterial infectious disease that is located_in lungs, located_in lymph nodes, located_in pericardium, located_in brain, located_in pleura or located_in gastrointestinal tract, has_material_basis_in Mycobacterium tuberculosis, which is transmitted_by droplets released into the air when an infected person coughs or sneezes. (Human Disease Ontology, DOID_399)
Link: http://ctdbase.org/detail.go?type=disease&acc=MESH:D014376
